Organism: Canis lupus familiaris
Source: Gene Ontology annotations
Aspect: biological process
Evidence codes: IBA biological aspect of ancestor; IEA electronic annotation; ISS sequence or structural similarity

Genes annotated directly (3):
- NNAT (neuronatin): involved in, IBA; IEA
- FFAR1 (free fatty acid receptor 1): involved in, IBA; IEA
- GHRL (ghrelin and obestatin prepropeptide): involved in, ISS

Genes annotated directly: involved in, IEA (16):
IRS2, ISL1, CAPN10, LRRC8A, GPER1, BLK, ADCY8, TM7SF3, NLGN2, UCN3, TRH, MCU, DOC2B, GCK, TCF7L2, SOX4

Further genes annotated to more specific terms (8):
- MLXIPL (MLX interacting protein like)
- C2CD2L (C2CD2 like)
- RFX6 (regulatory factor X6)
- SLC2A2 (solute carrier family 2 member 2)
- GCG (glucagon)
- TRPM5 (transient receptor potential cation channel subfamily M member 5)
- NR1H4 (nuclear receptor subfamily 1 group H member 4)
- STX4 (syntaxin 4)

GO term: positive regulation of insulin secretion
Any process that activates or increases the frequency, rate or extent of the regulated release of insulin.
Identifier: GO:0032024
Synonyms: up regulation of insulin secretion; up-regulation of insulin secretion; upregulation of insulin secretion
Parent terms: is a positive regulation of protein secretion; is a regulation of insulin secretion; is a positive regulation of peptide hormone secretion
Regulates: positively regulates insulin secretion
Child terms with annotated genes: positive regulation of insulin secretion involved in cellular response to glucose stimulus (8)
